Transcription factor: FZF1 (Fzf1p)
Species: Saccharomyces cerevisiae
Database: TFLink, small- and large-scale evidence

Targets (171):
ABF2 AIM7 AQR1 ARG80 ARP6 ATG32 ATP25 ATP5 BAT2 BBP1 BCH1 BET2 BFA1 BRR1 BUD20 CAP1 CCE1 CCS1 CDA1 CDC21 CDC50 CFD1 CLN1 COG5 COS111
CRP1 CSN9 CTF19 CTK1 CTT1 DAS1 DCP1 DDI2 DDI3 DFG5 DIG1 DML1 DOT5 DSN1 DUR3 ECM10 ENV7 ERG8 ERJ5 FRE5 FRT1 FUN26 FZF1 GAR1 GCV1
GFD1 GID7 GIM5 GLE1 GLK1 GPX2 HIM1 HIR2 HIS7 ICT1 IRA2 IZH4 KIN1 LDS1 LIN1 LOH1 MCH2 MED11 MET14 MGM101 MIC26 MNN10 MPP10 MRPL32 MRS4
MSC6 MSS1 MSS18 NDE1 NDT80 NET1 NFU1 NNF1 NNF2 NPR2 NRG1 NUS1 OPY1 PCL1 PDI1 PDR17 PEP3 PEP8 PET111 PEX5 PFK27 PHO5 PMA2 POP7 POX1
PRM4 PRP3 PSD2 PSK1 RAD57 RAM1 RBA50 RHO2 RKR1 RNH202 RNY1 RPA34 RPN14 RPN7 RPS22A RPS24A RQC2 RRB1 RRG7 RRN9 RTS3 RUP1 SAM37 SCD6 SCP1
SEC72 SEC8 SED5 SEN2 SET5 SFL1 SGO1 SLH1 SLN1 SMB1 SNU114 SNX3 SPF1 SPO20 SRV2 SSO2 SSU1 STM1 STO1 SWI1 TAF9 TDA11 TFB2 TIM21 TLG1
TOS4 TPO4 TY3B-I UFE1 UME6 VAC8 VAM7 VPH2 VPS30 VPS55 VTC3 WHI2 WTM2 YCK1 YCK2 YHB1 YPT10 YRM1 YRO2 YSH1 YSP3
